# apoptotic cell

Organism: Caenorhabditis elegans
Source: WormBase anatomy annotations
Further genes annotated only to more specific terms: 356

cell destined to die by apoptosis (programmed cell death, PCD).

Genes expressed here (7):
- ced-11 (Protein ced-11): WBPaper00052844
- nrf-5 (Nose resistant to fluoxetine protein 5): WBPaper00041220
- wsp-1 (CRIB domain-containing protein): WBPaper00051356
- let-23 (Receptor tyrosine-protein kinase let-23;receptor protein-tyrosine kinase): WBPaper00045626
- arx-2 (Actin-related protein 2): WBPaper00051356
- ced-3 (Cell death protein 3 subunit p17): WBPaper00050384
- ced-4 (Cell death protein 4): WBPaper00031847

Identifier: WBbt:0006925
Parent terms: is a Cell
Child terms with annotated genes: ABalapaappap (3); ABprapapppa (4); ABarappaapp (3); ABalaappppap (3); ABalppaapa (3); ABpraaaaapv (4); MSaaaappa (2); ABalaapapa (5); MSapaapa (2); ABprapppaap (5); ABprppaapaa (4); ABalpppapppp (3); ABplpaappppp (4); MSpppaaa (303); ABalppppppap (3); ABplpppapp (10); ABalappaapp (5); ABplapaaaaa (4); ABpraaapaav (5); ABalaapaaal (3); ABalaaaalar (3); MSaapapap (2); ABprppaaaapa (4); ABpraaaappa (4); ABpraaapapp (4); ABalaaaparl (3); ABarappapapa (3); ABalaappaa (6); ABalpappaapp (3); ABalapapaa (9); MSaaappa (3); ABaraaaapp (8); ABalpapppap (3); MSpaaaaap (2); ABalpaaaapp (3); ABprapaaaaa (4); MSppaapa (2); ABplaapapppp (4); ABplaaaaapa (4); ABarappaaap (3); MSpaapp (19); ABplapppapa (5); ABalpapapapa (3); ABpraaapapap (4); ABarapapaaa (3); ABalaaaarra (3); ABaraapapaad (5); ABalppapppap (3); ABalaaapplr (3); ABalaapppap (3); ABalppppapp (3); ABplpaaappap (4); ABalppaappa (3); ABalappppaap (3); ABalppppaav (4); ABarpaaapp (4); ABaraapppaad (5); ABpraaaapppp (4); Caapap (1); ABarpapaapa (3)
